Organism: Bos taurus
Source: Gene Ontology annotations
Aspect: molecular function
Evidence codes: IEA electronic annotation

Genes annotated directly (1):
- EP300 (E1A binding protein p300): enables, IEA

GO term: histone crotonyltransferase activity
Catalysis of the reaction: crotonyl-CoA + histone = CoA + crotonyl-histone.
Identifier: GO:0140068
Parent terms: is a peptide crotonyltransferase activity; is a histone modifying activity
